Gene set: Small Cell Lung Cancer Recurrent
Species: Homo sapiens
Database: Harmonizome dataset DisGeNET Gene-Disease Associations
Link: https://www.disgenet.org/browser/0/1/0/C0278727
Set type: disease
Association: gene-disease associations curated from genetic association studies
Measurement: genetic association by data aggregation from genome-wide association and other genetic association studies

Genes (10):
- CHPT1 (choline phosphotransferase 1)
- DHDDS (dehydrodolichyl diphosphate synthase subunit)
- DLL3 (delta like canonical Notch ligand 3)
- DNER (delta/notch like EGF repeat containing)
- GRP (gastrin releasing peptide)
- HDAC6 (histone deacetylase 6)
- KIT (KIT proto-oncogene, receptor tyrosine kinase)
- MGMT (O-6-methylguanine-DNA methyltransferase)
- PLK1 (polo like kinase 1)
- TP53 (tumor protein p53)
